# central precocious puberty 2

Organism: Mus musculus
Source: Rat Genome Database disease ontology annotations
Evidence codes: IAGP association of genotype and phenotype; ISO sequence orthology

A central precocious puberty that has material basis in heterozygous mutation on the paternal allele of the MKRN3 gene on chromosome 15q11.2.

Genes annotated directly (1):
- Mkrn3 (makorin, ring finger protein, 3): IAGP from MouseDO; ISO from OMIM; ISO from ClinVar PMID:23738509

Identifier: DOID:0112309
Synonyms: CPPB2; MKRN3-RELATED CONDITION; MKRN3-RELATED DISORDERS
Parent terms: is a autosomal dominant disease; is a central precocious puberty
